Organism: Rattus norvegicus
Source: Gene Ontology annotations
Aspect: biological process
Evidence codes: ISO sequence orthology; ISS sequence or structural similarity

Genes annotated directly (5):
- Ahr (aryl hydrocarbon receptor): involved in, ISO
- Mtss1 (MTSS I-BAR domain containing 1): involved in, ISO
- Kirrel3 (kirre like nephrin family adhesion molecule 3): acts upstream of or within, ISO
- Mef2c (myocyte enhancer factor 2C): involved in, ISS; ISO
- Ctnnd1 (catenin delta 1): acts upstream of or within, ISO

Further genes annotated to more specific terms (6):
- Notch3 (notch receptor 3)
- Bmp4 (bone morphogenetic protein 4)
- Notch2 (notch receptor 2)
- Pdgfrb (platelet derived growth factor receptor beta)
- Pdgfra (platelet derived growth factor receptor alpha)
- Tcf21 (transcription factor 21)

GO term: glomerulus morphogenesis
The process in which the anatomical structures of the glomerulus are generated and organized. The glomerulus is a capillary tuft surrounded by Bowman's capsule in nephrons of the vertebrate kidney.
Identifier: GO:0072102
Parent terms: is a anatomical structure morphogenesis; part of glomerulus development
Child terms with annotated genes: glomerulus vasculature morphogenesis (6); metanephric glomerulus morphogenesis (3)
